Gene set: HP_ABNORMAL_FETAL_GENITOURINARY_SYSTEM_MORPHOLOGY
Species: Homo sapiens
Database: MSigDB 2026.2.Hs, Human Phenotype Ontology
Description: Abnormal fetal genitourinary system morphology. An anomalous structural finding of the fetal genitourinary system. Terms in this subhierarchy are restricted to findings that can only be observed in the prenatal period. Other HPO terms can also be used to describe fetal phenotypes. []
Exact source: HP:0034242

Members (13):
TBCK EMILIN1 MYL9 ZBTB18 FH CLCN3 B9D1 PI4KA PIGA BNC2 FGF13 GRIP1 CDC42BPB
